Organism: Xenopus tropicalis
Source: Alliance of Genome Resources disease annotations
Evidence codes: IEA electronic annotation

Associated genes (1):
- ihh (indian hedgehog): implicated via orthology, IEA based on IHH (Hsa)

Disease: acrocapitofemoral dysplasia
An osteochondrodysplasia characterized by postnatal-onset disproportionate short stature, relatively large head, narrow thorax, lumbar lordosis, short limbs, and brachydactyly with small broad nails and that has material basis in homozygous mutation in the Indian hedgehog homolog (IHH) gene on chromosome 2q35.
Identifier: DOID:0050604
Synonyms: ACFD
Parent terms: is a brachydactyly; is a autosomal recessive disease; is a osteochondrodysplasia; is a Growth Disorders
